GABARAP (Homo sapiens): relations recorded in curated interaction databases

GABARAP interacts with ACACA (IntAct) [PMID 20562859]; ACTB (IntAct) [PMID 20562859]; ACTBL2 (IntAct) [PMID 20562859]; AHCY (IntAct) [PMID 20562859]; AIFM1 (IntAct) [PMID 20562859]; ALB (IntAct) [PMID 20562859]; ALDH3A2 (IntAct) [PMID 20562859]; AMBRA1 (BioGRID) [PMID 25215947, 30217973]; AMPD1 (IntAct) [PMID 20562859]; ANK2 (BioGRID) [PMID 29867141]; ANK3 (BioGRID) [PMID 29867141]; ANKFY1 (IntAct/BioGRID) [PMID 20562859]; ARG1 (IntAct) [PMID 20562859]; ATG10 (IntAct) [PMID 20562859]; ATG101 (IntAct/BioGRID) [PMID 20562859, 24100292]; ATG12 (IntAct/BioGRID) [PMID 20562859]; ATG13 (IntAct/DIP/BioGRID) [PMID 20562859, 23043107, 24100292, 24290141, 28253953]; ATG16L1 (IntAct) [PMID 20562859]; ATG16L2 (IntAct) [PMID 20562859]; ATG2A (IntAct) [PMID 20562859]; ATG3 (IntAct/BioGRID) [PMID 16303767, 20562859, 26043688, 28514442]; ATG4A (BioGRID) [PMID 28287329, 33961781]; ATG4B (IntAct/BioGRID/HPRD) [PMID 16169070, 20562859, 25126726, 28287329, 31625269, 33961781]; ATG4C (BioGRID) [PMID 28287329]; ATG4D (BioGRID) [PMID 28287329].
GABARAP interacts with ATG5 (IntAct) [PMID 20562859]; ATG7 (IntAct/BioGRID/HPRD) [PMID 11096062, 11890701, 16303767, 20562859, 25126726]; ATP1A2 (IntAct) [PMID 20562859]; ATP5F1A (IntAct) [PMID 20562859]; ATP5F1B (IntAct) [PMID 20562859]; ATXN3 (BioGRID) [PMID 31625269]; ATXN7L1 (BioGRID) [PMID 33961781]; AZI2 (IntAct) [PMID 37219487]; BAG4 (IntAct) [PMID 20562859]; BCAS2 (IntAct) [PMID 20562859]; BCKDHA (IntAct) [PMID 20562859]; BCR (BioGRID) [PMID 36736316]; BICC1 (IntAct) [PMID 37219487]; BIRC6 (BioGRID) [PMID 29426817]; BNIP3L (BioGRID) [PMID 20010802]; BRIX1 (IntAct) [PMID 20562859]; C18orf32 (IntAct) [PMID 20562859]; C1QBP (IntAct) [PMID 20562859]; C8orf33 (IntAct) [PMID 20562859]; CAD (IntAct) [PMID 20562859]; CALCOCO1 (BioGRID) [PMID 31971854]; CALCOCO2 (BioGRID) [PMID 25771791, 33545068]; CALR (IntAct) [PMID 19154346, 20562859]; CARM1 (BioGRID) [PMID 35831314]; CARS2 (IntAct) [PMID 37219487].
GABARAP interacts with CBR3 (IntAct) [PMID 20562859]; CBS (IntAct) [PMID 20562859]; CCPG1 (BioGRID) [PMID 25126726, 31006538]; CCT2 (IntAct/BioGRID) [PMID 20562859, 35366418]; CCT6A (BioGRID) [PMID 35366418]; CD63 (BioGRID) [PMID 35220892]; CDC5L (IntAct) [PMID 20562859]; CHD4 (IntAct) [PMID 20562859]; CHRNA4 (BioGRID) [PMID 33961781]; CKB (IntAct) [PMID 20562859]; CLINT1 (IntAct) [PMID 20562859]; CLTC (IntAct) [PMID 20562859]; CLTCL1 (IntAct) [PMID 20562859]; CNN3 (IntAct) [PMID 20562859]; COA6 (IntAct) [PMID 20562859]; CPSF1 (IntAct) [PMID 20562859]; CPSF6 (IntAct) [PMID 20562859]; CSTB (IntAct) [PMID 20562859]; CTPS1 (IntAct) [PMID 20562859]; CTSA (IntAct) [PMID 20562859]; CUL3 (IntAct/BioGRID) [PMID 20562859, 25684205]; DAP3 (IntAct) [PMID 20562859]; DAZAP1 (IntAct) [PMID 20562859]; DDB1 (IntAct) [PMID 20562859]; DDX1 (IntAct) [PMID 20562859].
GABARAP interacts with DDX17 (IntAct) [PMID 20562859]; DDX21 (IntAct) [PMID 20562859]; DDX24 (IntAct) [PMID 20562859]; DDX27 (IntAct) [PMID 20562859]; DDX3X (IntAct) [PMID 20562859]; DDX47 (IntAct) [PMID 15977068]; DDX5 (IntAct) [PMID 20562859]; DHX15 (IntAct) [PMID 20562859]; DHX30 (IntAct) [PMID 20562859]; DHX57 (IntAct) [PMID 20562859]; DHX9 (IntAct) [PMID 20562859]; DKC1 (IntAct) [PMID 20562859]; DMPK (IntAct/HPRD) [PMID 16169070]; DNAAF4 (IntAct/BioGRID) [PMID 20562859]; DNAJA1 (IntAct) [PMID 20562859]; DNAJC10 (IntAct) [PMID 20562859]; DSP (IntAct) [PMID 20562859]; DUSP16 (IntAct/BioGRID) [PMID 30021884]; DUT (IntAct) [PMID 20562859]; DVL2 (BioGRID) [PMID 20639871]; EEF1A1 (IntAct) [PMID 20562859]; EEF1A2 (IntAct) [PMID 20562859]; EEF1B2 (IntAct) [PMID 20562859]; EEF1G (IntAct) [PMID 20562859]; EEF2 (IntAct) [PMID 20562859].
GABARAP interacts with EFTUD2 (IntAct) [PMID 20562859]; EIF4A1 (IntAct) [PMID 20562859]; EIF5A (IntAct) [PMID 20562859]; EIF6 (IntAct) [PMID 20562859]; ELAVL1 (IntAct) [PMID 20562859]; ELOC (BioGRID) [PMID 35831314]; ENO1 (IntAct) [PMID 20562859]; ENO2 (IntAct) [PMID 20562859]; EWSR1 (IntAct) [PMID 20562859]; EXOSC1 (IntAct) [PMID 20562859]; EXOSC10 (IntAct) [PMID 20562859]; EXOSC2 (IntAct) [PMID 20562859]; EXOSC4 (IntAct) [PMID 20562859]; EXOSC9 (IntAct) [PMID 20562859]; FANCC (BioGRID) [PMID 27133164]; FASN (IntAct) [PMID 20562859]; FAU (IntAct) [PMID 20562859]; FBL (IntAct) [PMID 20562859]; FKBP4 (IntAct/BioGRID) [PMID 20562859]; FLCN (IntAct/BioGRID) [PMID 20562859, 25126726]; FNBP1 (IntAct/BioGRID) [PMID 20562859]; FNIP1 (IntAct/BioGRID) [PMID 20562859, 25126726]; FNIP2 (BioGRID) [PMID 25126726]; FOXN4 (IntAct/BioGRID) [PMID 28514442]; FTSJ3 (IntAct) [PMID 20562859].
GABARAP interacts with FUS (IntAct) [PMID 20562859]; FYCO1 (IntAct) [PMID 20562859]; G3BP1 (IntAct) [PMID 20562859]; GABARAPL1 (IntAct/BioGRID) [PMID 20562859]; GABARAPL2 (IntAct/BioGRID) [PMID 20562859]; GABRG1 (HPRD) [PMID 11948245]; GABRG2 (BIND/IntAct/BioGRID/HPRD) [PMID 9892355, 11779480, 11948245, 12367594]; GABRG3 (HPRD) [PMID 11948245]; GAPDH (IntAct) [PMID 20562859]; GAR1 (IntAct) [PMID 20562859]; GFAP (IntAct) [PMID 20562859]; GJA1 (BioGRID) [PMID 32272685]; GLA (IntAct) [PMID 20562859]; GMPPA (IntAct) [PMID 20562859]; GNL3 (IntAct) [PMID 20562859]; GPC4 (IntAct) [PMID 20562859]; GPC6 (IntAct) [PMID 20562859]; GPHN (HPRD) [PMID 10900017]; GRSF1 (IntAct) [PMID 20562859]; GRWD1 (IntAct) [PMID 20562859]; GSTP1 (IntAct) [PMID 20562859]; GTF2I (IntAct) [PMID 20562859]; GYG1 (IntAct) [PMID 20562859]; GYS1 (IntAct) [PMID 20562859]; GYS2 (IntAct) [PMID 20562859].
GABARAP interacts with H1-0 (IntAct) [PMID 20562859]; H1-10 (IntAct) [PMID 20562859]; H1-2 (IntAct) [PMID 20562859]; H2AC4 (IntAct) [PMID 20562859]; H2AC8 (IntAct) [PMID 20562859]; H2AZ2 (IntAct) [PMID 20562859]; H2BC13 (IntAct) [PMID 20562859]; H2BC21 (IntAct) [PMID 20562859]; H4C1 (IntAct) [PMID 20562859]; H4C11 (IntAct) [PMID 20562859]; H4C12 (IntAct) [PMID 20562859]; H4C13 (IntAct) [PMID 20562859]; H4C14 (IntAct) [PMID 20562859]; H4C15 (IntAct) [PMID 20562859]; H4C16 (IntAct) [PMID 20562859]; H4C2 (IntAct) [PMID 20562859]; H4C3 (IntAct) [PMID 20562859]; H4C4 (IntAct) [PMID 20562859]; H4C5 (IntAct) [PMID 20562859]; H4C6 (IntAct) [PMID 20562859]; H4C8 (IntAct) [PMID 20562859]; H4C9 (IntAct) [PMID 20562859]; HACD3 (IntAct) [PMID 20562859]; HADHA (IntAct) [PMID 20562859]; HADHB (IntAct) [PMID 20562859].
GABARAP interacts with HAT1 (IntAct) [PMID 20562859]; HAVCR1 (BioGRID) [PMID 29693725]; HDAC5 (IntAct/BioGRID/HPRD) [PMID 16169070]; HLA-B (IntAct) [PMID 20562859]; HNRNPA0 (IntAct) [PMID 20562859]; HNRNPA1 (IntAct) [PMID 20562859]; HNRNPA2B1 (IntAct) [PMID 20562859]; HNRNPA3 (IntAct) [PMID 20562859]; HNRNPAB (IntAct) [PMID 20562859]; HNRNPC (IntAct) [PMID 20562859]; HNRNPD (IntAct) [PMID 20562859]; HNRNPDL (IntAct) [PMID 20562859]; HNRNPF (IntAct) [PMID 20562859]; HNRNPH1 (IntAct) [PMID 20562859]; HNRNPH2 (IntAct) [PMID 20562859]; HNRNPH3 (IntAct) [PMID 20562859]; HNRNPK (IntAct) [PMID 20562859]; HNRNPL (IntAct) [PMID 20562859]; HNRNPM (IntAct) [PMID 20562859]; HNRNPR (IntAct) [PMID 20562859]; HNRNPU (IntAct) [PMID 20562859]; HP1BP3 (IntAct) [PMID 20562859]; HPRT1 (IntAct) [PMID 20562859]; HSD17B10 (IntAct) [PMID 20562859]; HSD17B4 (IntAct) [PMID 20562859].
GABARAP interacts with HSDL2 (IntAct) [PMID 20562859]; HSP90AA1 (IntAct) [PMID 20562859]; HSP90AA2P (IntAct) [PMID 20562859]; HSP90AB1 (IntAct) [PMID 20562859]; HSP90B1 (IntAct) [PMID 20562859]; HSPA1A (IntAct) [PMID 20562859]; HSPA1B (IntAct) [PMID 20562859]; HSPA1L (IntAct) [PMID 20562859]; HSPA4 (IntAct) [PMID 20562859]; HSPA5 (IntAct) [PMID 20562859]; HSPA6 (IntAct) [PMID 20562859]; HSPA7 (IntAct) [PMID 20562859]; HSPA8 (IntAct) [PMID 20562859]; HSPA9 (IntAct) [PMID 20562859]; HSPD1 (IntAct) [PMID 20562859]; HSPE1 (IntAct) [PMID 20562859]; HSPH1 (IntAct) [PMID 20562859]; IARS1 (IntAct) [PMID 20562859]; IGF2BP1 (IntAct) [PMID 20562859]; IGF2BP2 (IntAct) [PMID 20562859]; IGF2BP3 (IntAct) [PMID 20562859]; ILF2 (IntAct) [PMID 20562859]; ILF3 (IntAct) [PMID 20562859]; IPO5 (IntAct/BioGRID) [PMID 20562859]; ITGB3 (IntAct) [PMID 33436498].
GABARAP interacts with JUN (IntAct) [PMID 25609649]; KATNB1 (BioGRID) [PMID 22939629]; KBTBD6 (IntAct/BioGRID) [PMID 20562859, 25684205]; KBTBD7 (IntAct/BioGRID) [PMID 20562859, 25684205]; KCNH2 (IntAct) [PMID 20562859]; KDR (BioGRID) [PMID 24686084]; KEAP1 (IntAct/BioGRID) [PMID 20452972, 20562859]; KHSRP (IntAct) [PMID 20562859]; KRT1 (IntAct) [PMID 20562859]; KRT10 (IntAct) [PMID 20562859]; KRT13 (IntAct) [PMID 20562859]; KRT14 (IntAct) [PMID 20562859]; KRT16 (IntAct) [PMID 20562859]; KRT2 (IntAct) [PMID 20562859]; KRT24 (IntAct) [PMID 20562859]; KRT33B (IntAct) [PMID 20562859]; KRT5 (IntAct) [PMID 20562859]; KRT6C (IntAct) [PMID 20562859]; KRT71 (IntAct) [PMID 20562859]; KRT75 (IntAct) [PMID 20562859]; KRT85 (IntAct) [PMID 20562859]; KRT9 (IntAct) [PMID 20562859]; KYAT3 (IntAct) [PMID 20562859]; LARP1 (IntAct) [PMID 20562859]; LGALS3BP (IntAct) [PMID 20562859].
GABARAP interacts with LGMN (IntAct) [PMID 20562859]; LLGL1 (IntAct) [PMID 20562859]; LMNB1 (IntAct/DIP/BioGRID) [PMID 26524528]; LRRC15 (IntAct) [PMID 20562859]; LSM2 (IntAct) [PMID 20562859]; LYAR (IntAct) [PMID 20562859]; MAP1LC3A (IntAct) [PMID 20562859]; MAP1LC3B (IntAct/BioGRID) [PMID 20562859, 24668264, 33545068]; MAP1LC3C (IntAct/BioGRID) [PMID 20562859]; MAP4K2 (BioGRID) [PMID 32640226]; MAPK15 (BioGRID) [PMID 22948227]; MATR3 (IntAct) [PMID 20562859]; MAX (BIND) [PMID 12808131]; MCM3 (IntAct) [PMID 20562859]; MDH2 (IntAct) [PMID 20562859]; MEFV (BioGRID) [PMID 26347139]; MIB1 (IntAct/BioGRID) [PMID 28712572]; MIF (IntAct) [PMID 20562859]; MLH1 (IntAct/BioGRID) [PMID 20706999]; MOV10 (IntAct) [PMID 20562859]; MPC1 (IntAct/HPRD) [PMID 16169070]; MPP2 (IntAct) [PMID 20562859]; MSH6 (IntAct) [PMID 20562859]; MTDH (IntAct) [PMID 20562859]; MTERF1 (IntAct) [PMID 20562859].
GABARAP interacts with MTHFD1 (IntAct) [PMID 20562859]; MTMR14 (IntAct/BioGRID) [PMID 25659891, 27880917]; MTREX (IntAct) [PMID 20562859]; MTX1 (BioGRID) [PMID 34037656]; MUL1 (BioGRID) [PMID 25224329]; MYBBP1A (IntAct) [PMID 20562859]; MYBPC1 (IntAct) [PMID 37219487]; MYBPC2 (IntAct/BioGRID) [PMID 23414517]; MYC (BIND) [PMID 12808131]; NAP1L1 (IntAct) [PMID 20562859]; NBR1 (IntAct/BioGRID) [PMID 19250911, 20562859, 24879152]; NCL (IntAct) [PMID 20562859]; NCOA7 (IntAct/BioGRID) [PMID 20562859]; NCOR1 (IntAct) [PMID 37219487]; NDUFA4 (IntAct) [PMID 20562859]; NEDD4 (IntAct/BioGRID) [PMID 20562859, 29251248]; NEK9 (IntAct/BioGRID) [PMID 20562859, 31857374]; NIFK (IntAct) [PMID 20562859]; NIP7 (IntAct) [PMID 20562859]; NIPSNAP1 (IntAct/BioGRID) [PMID 20562859, 25126726]; NIPSNAP2 (IntAct/BioGRID) [PMID 20562859, 25126726]; NKRF (IntAct) [PMID 20562859]; NOP2 (IntAct) [PMID 20562859]; NPM1 (IntAct) [PMID 20562859]; NSF (HPRD) [PMID 11461150].
GABARAP interacts with NSMAF (IntAct) [PMID 20562859]; NUDT1 (IntAct) [PMID 20562859]; NUDT16L1 (IntAct) [PMID 20562859]; NUDT21 (IntAct) [PMID 20562859]; NUP210 (IntAct) [PMID 20562859]; NUP88 (IntAct) [PMID 20562859]; NXF1 (IntAct) [PMID 20562859]; OFD1 (IntAct) [PMID 33368531]; OPRK1 (IntAct) [PMID 16431922]; OPTN (IntAct/BioGRID) [PMID 21617041, 31723608, 37219487]; PABPC1 (IntAct) [PMID 20562859]; PABPC4 (IntAct) [PMID 20562859]; PCBD1 (IntAct) [PMID 20562859]; PCBP1 (IntAct) [PMID 20562859]; PCM1 (IntAct/DIP/BioGRID) [PMID 24089205, 28712572]; PDCD6IP (IntAct) [PMID 20562859]; PDHB (IntAct) [PMID 20562859]; PDIA6 (IntAct) [PMID 20562859]; PDXK (IntAct) [PMID 20562859]; PFN1 (IntAct) [PMID 20562859]; PGS1 (IntAct/HPRD) [PMID 16169070]; PI4K2A (IntAct/BioGRID) [PMID 20562859, 33961781]; PKP4 (IntAct/HPRD) [PMID 16169070]; PLEKHM1 (IntAct/BioGRID) [PMID 25500191, 33452816]; PLOD1 (IntAct) [PMID 20562859].
GABARAP interacts with PLRG1 (IntAct) [PMID 20562859]; PMVK (HPRD) [PMID 11825910]; POFUT2 (IntAct) [PMID 20562859]; POLR1A (IntAct) [PMID 20562859]; PPA1 (IntAct) [PMID 20562859]; PPIA (IntAct) [PMID 20562859]; PPP1CC (IntAct) [PMID 20562859]; PPP2CA (IntAct) [PMID 20562859]; PPP2R1A (IntAct) [PMID 20562859]; PPP2R2B (IntAct) [PMID 20562859]; PRDX1 (IntAct) [PMID 20562859]; PRDX2 (IntAct) [PMID 20562859]; PRDX3 (IntAct) [PMID 20562859]; PRDX4 (IntAct) [PMID 20562859]; PRH1 (IntAct) [PMID 20562859]; PRH2 (IntAct) [PMID 20562859]; PRKAA1 (IntAct) [PMID 20562859]; PRKAG1 (IntAct) [PMID 20562859]; PRKAR1A (IntAct) [PMID 20562859]; PRKCI (IntAct) [PMID 20562859]; PRKCZ (IntAct/BioGRID) [PMID 20562859, 31857374]; PRKDC (IntAct) [PMID 20562859]; PRPF19 (IntAct) [PMID 20562859]; PRPF6 (IntAct) [PMID 20562859]; PSMB1 (IntAct) [PMID 20562859].
GABARAP interacts with PSMC4 (IntAct) [PMID 20562859]; PSME3 (IntAct) [PMID 20562859]; PTBP1 (IntAct) [PMID 20562859]; PUF60 (IntAct) [PMID 20562859]; PWP1 (IntAct) [PMID 20562859]; RAB3GAP2 (IntAct) [PMID 20562859]; RABGAP1 (IntAct) [PMID 20562859]; RAD50 (BioGRID) [PMID 35831314]; RANBP6 (IntAct) [PMID 20562859]; RASSF1 (IntAct) [PMID 20562859]; RASSF3 (IntAct) [PMID 20562859]; RASSF5 (IntAct) [PMID 20562859]; RB1CC1 (IntAct/BioGRID) [PMID 20562859, 23043107, 28253953]; RBBP4 (IntAct) [PMID 20562859]; RBM14 (IntAct) [PMID 20562859]; RBM28 (IntAct) [PMID 20562859]; RBM39 (IntAct) [PMID 20562859]; RBMXL2 (IntAct) [PMID 20562859]; RCBTB1 (IntAct) [PMID 20562859]; RCN2 (IntAct) [PMID 20562859]; RESF1 (IntAct) [PMID 37219487]; RET (BioGRID) [PMID 28712572]; RETREG1 (IntAct/DIP/BioGRID) [PMID 26040720, 29867141, 31006538, 32620754]; RETREG2 (IntAct/DIP) [PMID 26040720]; RETREG3 (IntAct/DIP) [PMID 26040720].
GABARAP interacts with RFC5 (IntAct) [PMID 20562859]; RIGI (BioGRID) [PMID 32513696]; RNF123 (IntAct) [PMID 20562859]; RNMT (IntAct) [PMID 20562859]; RO60 (IntAct) [PMID 20562859]; RPF2 (IntAct) [PMID 20562859]; RPL10 (IntAct) [PMID 20562859]; RPL10A (IntAct) [PMID 20562859]; RPL10L (IntAct) [PMID 20562859]; RPL11 (IntAct) [PMID 20562859]; RPL12 (IntAct) [PMID 20562859]; RPL13 (IntAct) [PMID 20562859]; RPL14 (IntAct) [PMID 20562859]; RPL15 (IntAct) [PMID 20562859]; RPL18 (IntAct) [PMID 20562859]; RPL18A (IntAct) [PMID 20562859]; RPL19 (IntAct) [PMID 20562859]; RPL21 (IntAct) [PMID 20562859]; RPL22 (IntAct) [PMID 20562859]; RPL23 (IntAct) [PMID 20562859]; RPL23A (IntAct) [PMID 20562859]; RPL24 (IntAct) [PMID 20562859]; RPL26L1 (IntAct) [PMID 20562859]; RPL27 (IntAct) [PMID 20562859]; RPL28 (IntAct) [PMID 20562859].
GABARAP interacts with RPL3 (IntAct) [PMID 20562859]; RPL30 (IntAct) [PMID 20562859]; RPL31 (IntAct) [PMID 20562859]; RPL36 (IntAct) [PMID 20562859]; RPL37A (IntAct) [PMID 20562859]; RPL4 (IntAct) [PMID 20562859]; RPL5 (IntAct) [PMID 20562859]; RPL6 (IntAct) [PMID 20562859]; RPL7A (IntAct) [PMID 20562859]; RPL7L1 (IntAct) [PMID 20562859]; RPL8 (IntAct) [PMID 20562859]; RPL9 (IntAct) [PMID 20562859]; RPL9P7 (IntAct) [PMID 20562859]; RPL9P8 (IntAct) [PMID 20562859]; RPLP0 (IntAct) [PMID 20562859]; RPLP1 (IntAct) [PMID 20562859]; RPLP2 (IntAct) [PMID 20562859]; RPS10 (IntAct) [PMID 20562859]; RPS13 (IntAct) [PMID 20562859]; RPS14 (IntAct) [PMID 20562859]; RPS15A (IntAct) [PMID 20562859]; RPS16 (IntAct) [PMID 20562859]; RPS17 (IntAct) [PMID 20562859]; RPS18 (IntAct) [PMID 20562859]; RPS2 (IntAct) [PMID 20562859].
GABARAP interacts with RPS20 (IntAct) [PMID 20562859]; RPS23 (IntAct) [PMID 20562859]; RPS24 (IntAct) [PMID 20562859]; RPS25 (IntAct) [PMID 20562859]; RPS27A (IntAct) [PMID 20562859]; RPS3 (IntAct) [PMID 20562859]; RPS4X (IntAct) [PMID 20562859]; RPS5 (IntAct) [PMID 20562859]; RPS6 (IntAct) [PMID 20562859]; RPS7 (IntAct) [PMID 20562859]; RPS8 (IntAct) [PMID 20562859]; RPS9 (IntAct) [PMID 20562859]; RRP1 (IntAct) [PMID 20562859]; RRS1 (IntAct) [PMID 20562859]; RSL1D1 (IntAct) [PMID 20562859]; RTCB (IntAct) [PMID 20562859]; RTN3 (BioGRID) [PMID 31006538, 32620754]; RWDD2A (BioGRID) [PMID 26186194]; SAFB2 (IntAct) [PMID 20562859]; SAMM50 (BioGRID) [PMID 34037656]; SDHA (IntAct) [PMID 20562859]; SDHB (IntAct) [PMID 20562859]; SEC23A (IntAct) [PMID 20562859]; SEC23B (IntAct) [PMID 20562859]; SEC24A (IntAct) [PMID 20562859].
GABARAP interacts with SEC24B (IntAct) [PMID 20562859]; SEC24C (IntAct) [PMID 20562859]; SEC62 (IntAct/BioGRID) [PMID 31006538, 32620754, 33961781, 37219487]; SERBP1 (IntAct) [PMID 20562859]; SF3A1 (IntAct) [PMID 20562859]; SF3B1 (IntAct) [PMID 20562859]; SF3B3 (IntAct) [PMID 20562859]; SFPQ (IntAct) [PMID 20562859]; SLC25A3 (IntAct) [PMID 20562859]; SLC25A5 (IntAct) [PMID 20562859]; SLC25A6 (IntAct) [PMID 20562859]; SLK (IntAct) [PMID 20562859]; SLX1A (IntAct) [PMID 19596235]; SLX1B (IntAct) [PMID 19596235]; SLX4IP (IntAct) [PMID 19596235]; SMARCB1 (IntAct) [PMID 20562859]; SNRNP200 (IntAct) [PMID 20562859]; SNRNP70 (IntAct) [PMID 20562859]; SNRPA (IntAct) [PMID 20562859]; SNRPB (IntAct) [PMID 20562859]; SNRPC (IntAct) [PMID 20562859]; SNRPD1 (IntAct) [PMID 20562859]; SNRPD2 (IntAct) [PMID 20562859]; SNRPD3 (IntAct) [PMID 20562859]; SNRPE (IntAct) [PMID 20562859].
GABARAP interacts with SNRPG (IntAct) [PMID 20562859]; SNX18 (BioGRID) [PMID 23878278]; SPTAN1 (IntAct) [PMID 20562859]; SQSTM1 (IntAct/DIP/BioGRID) [PMID 19250911, 20452972, 20562859, 23878278, 24089205, 24582747 and 13 more]; SRPK1 (IntAct/BioGRID) [PMID 23602568]; SRPK2 (IntAct/BioGRID) [PMID 23602568]; SRRM2 (IntAct) [PMID 20562859]; SRSF1 (IntAct) [PMID 20562859]; SRSF10 (IntAct) [PMID 20562859]; SRSF3 (IntAct) [PMID 20562859]; SRSF5 (IntAct) [PMID 20562859]; SRSF7 (IntAct) [PMID 20562859]; SSB (IntAct) [PMID 20562859]; SSBP1 (IntAct) [PMID 20562859]; SSR4 (IntAct) [PMID 20562859]; STBD1 (IntAct/BioGRID) [PMID 20562859, 26186194, 28514442, 33961781]; STK3 (IntAct/BioGRID) [PMID 20562859, 31857374]; STK4 (IntAct/BioGRID) [PMID 20562859, 31857374]; SYNCRIP (IntAct) [PMID 20562859]; TAF15 (IntAct) [PMID 20562859]; TAX1BP1 (BioGRID) [PMID 23209807]; TBC1D15 (IntAct/BioGRID) [PMID 20562859]; TBC1D25 (IntAct/BioGRID) [PMID 21383079, 26902585, 28514442, 33961781]; TBC1D2B (IntAct) [PMID 20562859]; TCP1 (IntAct/BioGRID) [PMID 20562859, 35366418].
GABARAP interacts with TECPR2 (IntAct/BioGRID) [PMID 20562859]; TEFM (IntAct) [PMID 20562859]; TEX10 (IntAct) [PMID 20562859]; TEX264 (BioGRID) [PMID 31006538]; TFCP2 (IntAct) [PMID 20562859]; TFG (IntAct) [PMID 20562859]; TFRC (BioGRID/HPRD) [PMID 11997026]; TGDS (IntAct/BioGRID) [PMID 28514442, 33961781]; THOC6 (IntAct) [PMID 20562859]; TIA1 (IntAct) [PMID 20562859]; TIAL1 (IntAct) [PMID 20562859]; TIMM50 (IntAct) [PMID 20562859]; TLE5 (IntAct/HPRD) [PMID 16169070]; TMEM160 (IntAct) [PMID 20562859]; TNRC6B (IntAct) [PMID 20562859]; TOE1 (IntAct) [PMID 20562859]; TOP1 (IntAct) [PMID 20562859]; TP53INP1 (IntAct/BioGRID) [PMID 22421968, 32296183]; TPI1 (IntAct) [PMID 20562859]; TRA2A (IntAct) [PMID 20562859]; TRAP1 (IntAct) [PMID 20562859]; TRIM21 (BioGRID) [PMID 26347139]; TRIM32 (BioGRID) [PMID 31685529]; TSPAN3 (IntAct/BioGRID) [PMID 26186194, 28514442]; TSR1 (IntAct) [PMID 20562859].
GABARAP interacts with TSR2 (IntAct/BioGRID) [PMID 20562859, 32296183]; TTBK1 (BioGRID) [PMID 33961781]; TTN (IntAct/BioGRID) [PMID 23414517]; TUBA1C (IntAct) [PMID 20562859]; TUBA4A (IntAct) [PMID 20562859]; TUBB (BIND/IntAct) [PMID 9892355, 20562859]; TUBB1 (IntAct) [PMID 20562859]; TUBB2A (IntAct) [PMID 20562859]; TUBB3 (BioGRID/HPRD) [PMID 16169070]; TUBB4A (IntAct) [PMID 16169070]; TUBB4B (IntAct) [PMID 20562859]; TUFM (IntAct) [PMID 20562859]; TXN (IntAct) [PMID 20562859]; U2AF1 (IntAct) [PMID 20562859]; U2AF2 (IntAct) [PMID 20562859]; U2SURP (IntAct) [PMID 20562859]; UBA5 (IntAct) [PMID 20562859]; ULK1 (IntAct/BioGRID/HPRD) [PMID 11146101, 17353931, 20562859, 23043107, 25126726, 28253953]; ULK2 (IntAct/BioGRID) [PMID 20562859, 23043107]; UNC80 (IntAct) [PMID 20562859]; USP14 (BioGRID) [PMID 31901637]; VIM (IntAct) [PMID 20562859]; VPS28 (IntAct/HPRD) [PMID 16169070]; WBP2 (IntAct) [PMID 20562859]; WDFY3 (IntAct/BioGRID) [PMID 20562859, 24668264].
GABARAP interacts with WDR77 (IntAct) [PMID 20562859]; WDR82 (IntAct) [PMID 20562859]; XRCC5 (IntAct) [PMID 20562859]; XRCC6 (IntAct) [PMID 20562859]; XRN2 (IntAct) [PMID 20562859]; YAE1 (IntAct) [PMID 20562859]; YBX1 (IntAct) [PMID 20562859]; YBX3 (IntAct) [PMID 20562859]; YTHDC2 (IntAct) [PMID 20562859]; YTHDF2 (IntAct) [PMID 20562859]; YWHAE (IntAct) [PMID 20562859]; YWHAQ (IntAct) [PMID 20562859]; YWHAZ (IntAct) [PMID 20562859]; ZC3H4 (IntAct) [PMID 20562859]; ZC3HAV1L (IntAct) [PMID 20562859]; ZFYVE1 (IntAct) [PMID 28712572]; ZNF510 (IntAct) [PMID 20562859]; ZNF768 (IntAct) [PMID 20562859].